Organism: Homo sapiens
Source: miEAA, miRBase Seed family mature

microRNAs (1):
- hsa-miR-12128

microRNA set: UCAGGGA
